Organism: Caenorhabditis elegans
Source: WormEnrichr library Coexpression Predicted GO Molecular Function 2018
Set type: genes predicted for the term from their co-expression with genes already linked to it

Genes (172):
aars-2 abce-1 acl-6 agt-1 alkb-8 asb-1 atad-3 C18H7.4 cars-1 cbs-2 cdc-48.2 cdk-9 ced-3 chl-1 cls-2 cmtr-1 cnt-1 cpar-1 cpb-1 cra-1 csr-1 cul-3 cye-1 cyn-1 cyn-3
cyn-7 D2045.5 daf-31 dars-1 ddx-35 dhhc-7 disl-2 dkc-1 dna-2 dro-1 ears-1 egg-4 egg-5 egl-45 eif-2alpha eif-3.B eif-3.C eif-3.D eif-3.H elo-7 emb-4 emb-8 erfa-1 erfa-3 exo-3
exos-9 F22G12.4 F23C8.7 F32B4.2 F53C3.1 F57B9.8 fars-1 fbf-2 fib-1 fkb-6 gla-3 glh-2 gtf-2H4 hda-10 him-3 him-6 hmg-12 hpo-29 hsp-1 hsp-4 hsp-6 hsp-90 ife-1 ife-3 ivd-1
K04C2.2 K09E4.1 K12D12.5 kca-1 kin-14 laf-1 lpd-6 luc-7L3 M04B2.4 mac-1 map-2 mdt-17 mep-1 miro-1 mppa-1 mppb-1 msh-2 msh-6 npp-9 nsun-2 nuo-5 par-4 pas-4 pas-7 pbs-1
perm-1 phkb-1 phkg-1 png-1 pnpt-1 pod-1 polh-1 ppfr-4 prde-1 prmt-5 psr-1 puf-3 qns-1 R05H5.4 R06F6.8 rga-4 rnf-113 rpn-1 rpn-11 rpn-2 rps-3 rpt-6 rrf-3 rsp-5 scrm-6
sdha-2 sec-23 sep-1 spe-44 sqv-4 sra-14 sti-1 such-1 sucl-2 sulp-6 taf-6.2 tars-1 tbc-20 tbcd-1 tcc-1 thum-1 tsn-1 tufm-2 uba-2 ubc-15 umps-1 uso-1 vbh-1 vps-54 W06E11.1
wago-1 wars-1 wrn-1 xpb-1 xpd-1 xrn-2 Y119D3B.14 Y38E10A.22 Y38H8A.4 Y48B6A.13 Y48C3A.20 Y49F6B.9 Y53C12B.1 Y53G8AR.8 Y57A10A.31 Y65B4A.8 zfr-1 zipt-7.1 ZK354.2 ZK632.12 zyg-8 zyg-9

Gene set: Hsp90 protein binding (GO:0051879)
